Gene list: MP_ABNORMAL_SPIRAL_LIGAMENT_MORPHOLOGY
Species: Mus musculus
Database: MSigDB 2026.2.Mm, Mammalian Phenotype Ontology
Description: any structural anomaly in the thickened periosteal lining of the bony cochlea that forms the outer wall of the cochlear duct to which the basal lamina attaches
Exact source: MP:0004288

Members (22):
Man2b1, Pou3f4, Gabra5, Slc26a4, Ldhb, Slc4a11, Thrb, Naglu, Ndp, Grid1, Slc7a8, Slc4a7, Idua, Ids, Otos, Slc12a6, Gabrb3, Slc12a2, Mpv17, Hgf, Atp6v1b1, Gabrb2
